GO term: neuromedin U receptor activity
Species: Rattus norvegicus
Database: Gene Ontology annotations
Description: Combining with neuromedin U to initiate a change in cell activity.
Identifier: GO:0001607
Synonyms: NMUR activity
Parent terms: is a neuropeptide receptor activity
Aspect: molecular function
Evidence codes: IDA direct assay; IEA electronic annotation; ISO sequence orthology

Genes annotated directly (2):
- Nmur1 (neuromedin U receptor 1): enables, IDA PMID:10783389; IEA; ISO
- Nmur2 (neuromedin U receptor 2): enables, IEA; ISO
